PMC9538974-JCB 202111137 TableS3.xlsx-AD16 EX527 Up Genes GO BP-Unnamed 129
Homo sapiens, Enrichr library Rummagene signatures

Study: PMC9538974
Set type: gene sets mined from supplementary tables of open-access papers
Resource: https://rummagene.com/

Labelled up (18):
ATP1A1, CAPG, CERK, CLCN3, DACT1, EIF3A, GOLGA4, IGF2R, JUND, MALT1, MECP2, MINAR1, MTCL1, PERP, RAB11FIP5, SCG2, SMCR8, TTC17
